Organism: Homo sapiens
Source: Enrichr library Rummagene kinases
Set type: gene sets mined from supplementary tables of open-access papers
Resource: https://rummagene.com/

Genes (49):
PARN, PBRM1, PARVA, PCCA, PAQR3, PBX2, PAQR4, PARD3, PAQR6, PCDH20, PCBP3, PAX2, PCDH18, PARD6G, PAK4, PARP9, PARVB, PANX2, PAQR7, PCDH1, PASD1, PCDH19, PARVG, PAMR1, PALMD,
PASK, PALM3, PCDH9, PALM, PBX1, PARM1, PALLD, PCDHA1, PAK6, PARP1, PALB2, PARD6B, PAX1, PCDHA4, PAOX, PAN3, PCDH7, PARP4, BUB1B-PAK6, PATZ1, PCDH12, PARP10, PATE1, PARL

Set: PMC4060771-170289.f1.pdf-212-PAK3 PAK3
Study: PMC4060771
